Phenotype: resistance to chemicals: decreased (laulimalide)
Species: Saccharomyces cerevisiae S288C
Database: Saccharomyces Genome Database phenotype annotations
Parent terms: is a resistance to chemicals: decreased

Genes whose perturbation gives this phenotype (2):
- MAD2 (spindle checkpoint protein MAD2): null, classical genetics, increased growth inhibition and decreased IC50 PMID:24161989
- PDR5 (ATP-binding cassette multidrug transporter PDR5): null, classical genetics, increased growth inhibition and decreased IC50 PMID:24161989
